pdp1
Homo sapiens, Harmonizome dataset GeneRIF Biological Term Annotations

pyruvate dehyrogenase phosphatase catalytic subunit 1. Pyruvate dehydrogenase (E1) is one of the three components (E1, E2, and E3) of the large pyruvate dehydrogenase complex. Pyruvate dehydrogenase kinases catalyze phosphorylation of serine residues of E1 to inactivate the E1 component and inhibit the complex. Pyruvate dehydrogenase phosphatases catalyze the dephosphorylation and activation of the E1 component to reverse the effects of pyruvate dehydrogenase kinases. Pyruvate dehydrogenase phosphatase is a heterodimer consisting of catalytic and regulatory subunits. Two catalytic subunits have been reported; one is predominantly expressed in skeletal muscle and another one is is much more abundant in the liver. The catalytic subunit, encoded by this gene, is the former, and belongs to the protein phosphatase 2C (PP2C) superfamily. Along with the pyruvate dehydrogenase complex and pyruvate dehydrogenase kinases, this enzyme is located in the mitochondrial matrix. Mutation in this gene causes pyruvate dehydrogenase phosphatase deficiency. Multiple alternatively spliced transcript variants encoding different isoforms have been identified.[provided by RefSeq, Jun 2009] (NCBI Entrez Gene Database, 54704)

Set type: biological term
Association: gene-biological term associations from literature-supported statements describing functions of genes
Measurement: association by literature curation

Genes (4):
ACAT1, PDP1, PLPP6, SIRT3
